GO term: interleukin-4 receptor activity
Species: Xenopus tropicalis
Database: Gene Ontology annotations
Description: Combining with interleukin-4 and transmitting the signal from one side of the membrane to the other to initiate a change in cell activity.
Identifier: GO:0004913
Synonyms: IL-4 receptor activity; IL-4R
Parent terms: is a cytokine receptor activity
Aspect: molecular function
Evidence codes: IBA biological aspect of ancestor

Genes annotated directly (2):
- il4r (interleukin 4 receptor): enables, IBA
- LOC105948365 (uncharacterized LOC105948365): enables, IBA
